Organism: Aspergillus nidulans FGSC A4
Source: Gene Ontology annotations
Aspect: cellular component
Evidence codes: IBA biological aspect of ancestor

Genes annotated directly (1):
- ANIA_04064 (ADP/ATP carrier protein): part of, IBA

GO term: mitochondrial permeability transition pore complex
A protein complex that connects the inner and outer membranes of animal mitochondria and acts as a pore that can open transiently to allow free diffusion of solutes between the mitochondrial matrix and the cytosol. The pore complex is formed of the voltage-dependent anion channel (VDAC), the adenine nucleotide translocase (ANT) and cyclophilin-D (CyP-D).
Identifier: GO:0005757
Synonyms: mitochondrial PT pore complex; MPTP complex
Parent terms: is a pore complex; is a mitochondrial protein-containing complex; part of mitochondrial envelope
